Organism: Homo sapiens
Source: miEAA, NPInter mature

microRNAs (17):
hsa-miR-374a-3p hsa-miR-107 hsa-miR-548a-3p hsa-miR-548f-3p hsa-miR-2054 hsa-miR-570-3p hsa-miR-3117-3p hsa-miR-125b-2-3p hsa-miR-1184 hsa-miR-4310 hsa-miR-140-3p hsa-miR-548e-3p hsa-miR-103a-2-5p hsa-miR-126-3p hsa-miR-187-3p hsa-miR-512-3p hsa-miR-466

microRNA set: POFUT1
